Gene set: positive regulation of protein binding
Species: Homo sapiens
Database: Harmonizome dataset GO Biological Process Annotations 2025
Description: Any process that activates or increases the frequency, rate or extent of protein binding. (Gene Ontology, GO_0032092)
Link: http://amigo.geneontology.org/amigo/term/GO:0032092
Set type: biological process
Association: gene-biological process associations from curated gene annotations
Measurement: association by literature curation

Genes (39):
- HFE (homeostatic iron regulator)
- BMP4 (bone morphogenetic protein 4)
- MARK3 (microtubule affinity regulating kinase 3)
- PPP2CB (protein phosphatase 2 catalytic subunit beta)
- VTN (vitronectin)
- TRIB3 (tribbles pseudokinase 3)
- ADD1 (adducin 1)
- ABL1 (ABL proto-oncogene 1, non-receptor tyrosine kinase)
- GSK3B (glycogen synthase kinase 3 beta)
- RPL11 (ribosomal protein L11)
- RAN (RAN, member RAS oncogene family)
- TIAM1 (TIAM Rac1 associated GEF 1)
- NMD3 (NMD3 ribosome export adaptor)
- EPB41 (erythrocyte membrane protein band 4.1)
- RALB (RAS like proto-oncogene B)
- TRIM21 (tripartite motif containing 21)
- BAMBI (BMP and activin membrane bound inhibitor)
- DACT1 (dishevelled binding antagonist of beta catenin 1)
- BDNF (brain derived neurotrophic factor)
- USP9X (ubiquitin specific peptidase 9 X-linked)
- B2M (beta-2-microglobulin)
- STING1 (stimulator of interferon response cGAMP interactor 1)
- HIPK2 (homeodomain interacting protein kinase 2)
- FLOT1 (flotillin 1)
- PPP2CA (protein phosphatase 2 catalytic subunit alpha)
- USP33 (ubiquitin specific peptidase 33)
- BLK (BLK proto-oncogene, Src family tyrosine kinase)
- TCF7L2 (transcription factor 7 like 2)
- IDE (insulin degrading enzyme)
- TAF1 (TATA-box binding protein associated factor 1)
- TERT (telomerase reverse transcriptase)
- NVL (nuclear VCP like)
- RAPGEF2 (Rap guanine nucleotide exchange factor 2)
- CLDN5 (claudin 5)
- MMP9 (matrix metallopeptidase 9)
- ADD2 (adducin 2)
- LRRK2 (leucine rich repeat kinase 2)
- DTX3L (deltex E3 ubiquitin ligase 3L)
- AKTIP (AKT interacting protein)
